# deoxyribodipyrimidine photo-lyase activity

Organism: Escherichia coli K-12
Source: Gene Ontology annotations
Aspect: molecular function
Evidence codes: IBA biological aspect of ancestor; IDA direct assay; IEA electronic annotation; TAS traceable author statement

Catalysis of the reaction: cyclobutadipyrimidine (in DNA) = 2 pyrimidine residues (in DNA). This reaction represents the reactivation of irradiated DNA by light.

Genes annotated directly (1):
- phr (deoxyribodipyrimidine photolyase): enables, IDA PMID:6325459; TAS PMID:8286340; IEA; IBA

Identifier: GO:0003904
Synonyms: CPD photolyase activity; deoxyribodipyrimidine photolyase activity
Parent terms: is a DNA photolyase activity
